GO term: DAPK1-calmodulin complex
Species: Macaca mulatta
Database: Gene Ontology annotations
Description: A serine/threonine protein kinase complex involved in cell survival, apoptosis and autophagic cell death pathways. DAPK1 is activated by the dephosphorylation of a n-terminal serine and calcium-calmodulin binding.
Identifier: GO:1990722
Synonyms: death-associated protein kinase 1 - calmodulin complex
Parent terms: is a serine/threonine protein kinase complex
Aspect: cellular component
Evidence codes: IEA electronic annotation

Genes annotated directly (1):
- DAPK1 (death associated protein kinase 1): part of, IEA
